E2F7
Homo sapiens, miEAA, miRTarBase mature

microRNAs (45):
hsa-miR-548n, hsa-miR-125b-5p, hsa-miR-125a-5p, hsa-miR-4282, hsa-miR-195-5p, hsa-miR-27b-3p, hsa-miR-16-5p, hsa-miR-3927-3p, hsa-miR-5697, hsa-miR-196b-5p, hsa-miR-548az-5p, hsa-miR-6792-5p, hsa-miR-3144-3p, hsa-miR-3942-5p, hsa-miR-548at-5p, hsa-miR-6798-3p, hsa-miR-27a-3p, hsa-miR-4640-3p, hsa-miR-9-5p, hsa-miR-4703-5p, hsa-miR-6838-5p, hsa-miR-376a-5p, hsa-miR-548e-5p, hsa-miR-4431, hsa-miR-1297,
hsa-miR-15a-5p, hsa-miR-643, hsa-miR-376a-2-5p, hsa-let-7b-5p, hsa-miR-424-5p, hsa-miR-374c-5p, hsa-miR-15b-5p, hsa-miR-548t-5p, hsa-miR-95-5p, hsa-miR-655-3p, hsa-miR-26b-5p, hsa-miR-4465, hsa-miR-497-5p, hsa-miR-26a-5p, hsa-miR-103a-3p, hsa-miR-6831-5p, hsa-miR-196a-5p, hsa-miR-128-3p, hsa-miR-3163, hsa-miR-10a-5p
